FAD binding
Saccharomyces cerevisiae S288C, Gene Ontology annotations

Binding to the oxidized form, FAD, of flavin-adenine dinucleotide, the coenzyme or the prosthetic group of various flavoprotein oxidoreductase enzymes.

Identifier: GO:0071949
Synonyms: oxidized flavin adenine dinucleotide binding; oxidized flavine-adenine dinucleotide binding
Parent terms: is a flavin adenine dinucleotide binding
Aspect: molecular function
Evidence codes: IBA biological aspect of ancestor; IDA direct assay; IEA electronic annotation

Genes annotated directly (3):
- DLD2 (D-lactate dehydrogenase): enables, IDA PMID:26774271; IEA
- BNA4 (kynurenine 3-monooxygenase): enables, IDA PMID:29429898; IEA
- DLD3 (D-lactate dehydrogenase): enables, IDA PMID:26774271; IEA

Genes annotated directly: enables, IEA (5):
ALO1 COQ6 DLD1 ERO1 POX1

Genes annotated directly: enables, IBA (6):
PHR1 YNL234W MET12 PUT1 MET13 YHB1
